# ZSCAN25 (zinc finger and SCAN domain containing 25)

Organism: Homo sapiens
Source: ChEA3 tissue library, all tissues
Content: genes co-expressed with the factor in samples of this tissue

Co-expressed genes (300):
E2F3P1, RP4-539M6.19, GARIN5A, RP11-389O22.4, RP5-1052M9.1, RPL23AP26, ZNF134, KDM6A, SLX9, RP11-649E7.8, AAK1, NECTIN4-AS1, NDUFS5P3, ATF4P3, AC079922.2, CD300A, RPL36P16, CXCL12, ZNF829, NICN1, RP11-113C12.2, C15orf62, SEPTIN7P3, RBM6, TRABD2B,
THOC5, RP11-51L5.5, GGT5, TBKBP1, CTD-2503O16.1, GEMIN4, RPL17P11, RP11-812I20.2, AL355480.4, RP13-235E23.1, LGALS9C, NPM1P45, GZMB, GPR171, RPS12, BCL2L13, RPL31P12, STK4, RPL36AP26, CRH, SNRPGP8, RPL29P22, NUP160, RP11-550C4.4, DPH1,
CBX1P1, TPRKBP2, RPL26P3, PTMAP4, PLAAT5, RP11-434D12.1, RPL7AP57, RPL17P37, RP11-109G23.1, PTER, AL353662.1, TAF1L, AP4S1, RPL36AP51, GZMH, YWHAQP5, MCM8, SLF1, CTD-2553L13.7, GTF2IP7, SMYD5, AC005522.6, AC016577.1, UTP14A, RP4-591B8.2,
RP11-192H23.4, SUMO2P10, MED9, ZNF608, RP11-503N18.5, TM2D1, CTD-2325K12.1, PTMAP8, MCOLN3, RP11-108B14.4, TESK1, C19orf25, GTF2B, INSL4, RP13-926M18.1, RPL23AP30, CTC-550B14.1, DENND4A, ZNF227, ABHD17AP6, RP3-507I15.1, CCL4, ADGRG5, LGALS9B, TRAF6,
EXOC8, C9orf78, RP5-837I24.5, RP11-1085N6.1, RP11-312A15.3, NUP107, ZPBP2, DNAJB14, RP11-778J16.2, RP4-799P18.5, RP11-480N24.4, RP1-153P14.3, RP1-130G2.1, SMG1P7, ZNF207, RPS12P23, AC092573.2, RPL35P1, LRRC37B, POLR2J3, RPL23P10, TRIM60, PRR5, RP11-313M3.1, TCF23,
FAM106A, RP4-756H11.5, RP5-1053E7.3, AC073325.2, CCNH, RP11-346C16.4, RP11-81A22.5, TXNRD2, AC073551.1, AC009517.2, KRT18P65, RP11-307A17.2, TRAV14DV4, CTD-2547L16.3, RP11-1046B16.1, RBM15, RPL5P11, BICDL1, NPM1P47, RPS5P3, KRT8P34, GPX7, TLL2, ELOBP1, RPS15AP5,
PKD1L2, TUT1, RP11-377K22.2, RPS3AP53, CICP3, HSPA8P4, CH17-472G23.2, TMEM192, RPL34P23, TNFAIP8, RPL35AP3, CTD-2013N17.1, RP11-646I6.3, RP11-80H18.3, RP11-452G18.1, SNAI3, GJD4, ZNF283, AC096582.9, CTD-2194F4.2, RP11-169L17.3, RP11-2I17.1, NPM1P51, RPL15P20, RP11-886H22.1,
RP11-235D19.2, RPL3P13, REL, RPL12P47, IL40, RP11-476B13.2, SPN, CTD-2311A18.1, RPS27AP3, HNRNPA3P12, RP11-77H9.1, TIGAR, AKAP13, NRIP2, ZBTB8B, PNLIPP1, RP11-137J7.3, ANKLE2, PDE6A, POLN, TPGS1, METTL2B, WDPCP, RP11-49K24.5, ZNF382,
EXD1, PLEKHM1P1, LRCH3, KAT6A, RPL17P1, RPAP2, TRIM73, POLG, CTC-281F24.3, ZRANB1, PKD2L2, TRAV8-6, AP1B1P1, RP11-262D11.2, ADH5P4, CYSLTR1, HELB, WDR59, PRR23C, C4orf36, GIMAP7, MTMR14, MTRFR, RPL23AP44, RPL23AP59,
FHIT, THADA, PLA2G4C, TRGV3, ZNF8, AC007163.1, INO80C, RPS11P6, CTC-329H14.1, RPL17P51, ZNF891, NDUFA11, CFAP221, PLGLB1, RP5-961K14.2, C2orf81, RPL4P6, AC055733.1, MYL12BP3, RP11-333A23.2, NPHS1, RPS6P20, PROSER3, RP11-715I4.1, RNF125,
TRABD2A, AMD1, NIPBL, PCDHA9, ZNF619, CTD-2186M15.1, CTB-159G17.3, RP11-537E18.1, RP11-566K19.12, PRPF31, SPACA6, CLIP4, SPATA31A7, RPL7AP30, CLN5, NELFE, IKZF3, RPL29P14, AC092570.3, ATXN3, ESYT3, ABTB3, SPRYD4, RPS7P3, RPS7P4,
RPS10P14, OPA3, RPL27AP5, SFMBT1, ZNF154, AMY1A, NSUN6, ANKRD44, BCOR, LHFPL5, RPL21P121, MFSD6L, GTF2IRD2, C2orf92, RNF135, TRIM52, RPS2P48, RP11-219I21.1, ZNF487, AP002381.2, NUDCD2, CA5A, SHISA9, PRDM2, PIK3CG
